wound healing spreading of cells
Mus musculus, miEAA, miRPathDB GO Biological process mature

microRNAs (6):
mmu-miR-1960, mmu-miR-148a-3p, mmu-miR-152-3p, mmu-miR-148b-3p, mmu-miR-201-5p, mmu-miR-125b-2-3p
